pontocerebellar hypoplasia type 1F
Rattus norvegicus, Alliance of Genome Resources disease annotations

A pontocerebellar hypoplasia type 1 characterized by hypotonia, global developmental delay, poor overall growth, and dysmorphic facial features that has material basis in homozygous or compound heterozygous mutation in the EXOSC1 gene on chromosome 10q24.1.

Identifier: DOID:0112331
Synonyms: PCH1F
Parent terms: is a autosomal recessive disease; is a pontocerebellar hypoplasia type 1
Evidence codes: IEA electronic annotation

Associated genes (1):
- Exosc1 (exosome component 1): implicated via orthology, IEA based on CSL4 (Sce), EXOSC1 (Hsa)
